microRNA set: SET
Species: Homo sapiens
Database: miEAA, NPInter precursor

microRNAs (4):
- hsa-mir-1260b
- hsa-mir-148a
- hsa-mir-148b
- hsa-mir-26a-1
